Organism: Homo sapiens
Source: Enrichr library Rummagene signatures
Set type: gene sets mined from supplementary tables of open-access papers
Resource: https://rummagene.com/

Labelled up (697):
H2AZ2, CTSF, MT-ND3, SLC8A3, NID2, PTOV1, SSBP2, GPC4, NT5C2, FBLN1, FAM234A, ACTA1, BEX3, EFEMP2, PAM, ADAMTSL3, ZNF395, BIRC5, THBS3, RTN2, CHRNB1, KRT7, LMO7, RSPO1, NPDC1,
MAP4, CSRP1, PTPRF, SLC7A7, ABI2, ARNT2, WBP1, INPP4B, CARNS1, KLHL40, PRSS12, SULT1A1, PRDX2, CHST15, PLK2, NEXN, NUSAP1, HIP1R, ASB5, CKAP2, EVL, ABCA2, VLDLR, MYH14, IGF2BP2,
CASS4, IGFBP4, ANLN, OLFM2, DAG1, LAMA4, BARX1, SULT1A3, CAPN1, GSN, PPP2R3B, SYNC, ASPM, ESYT2, JAG2, PAN2, A2M, PTGIS, ARF5, IGF2, RHBDF1, SNTA1, PXK, NCSTN, ZHX2,
CHRDL2, RPS3, XIRP1, COL11A1, ADAMTS15, DMD, SDC4, MYH10, OLFML2A, MYL11, RARG, TNNC1, PYHIN1, DIAPH3, SLC25A29, PLEKHA2, TBX1, EYA2, ADGRA2, ITM2C, GANAB, PBXIP1, GMPR, NEO1, ASAP3,
STMN1, GTSE1, ARHGEF25, MAB21L2, EEF1A1, DLGAP5, NCAPD2, ATP1A2, PRDX6, IGFBP5, HSPB3, TSC2, ZNF668, MFAP2, NFIX, LENG8, DNAJB4, MYL9, AEBP1, PNPLA3, PROS1, PSIP1, SYNPO, SCX, WARS1,
B3GALNT1, YPEL3, WLS, SCARF2, SLC22A17, PRC1, TGFB1I1, LIMA1, DHRS3, CENPF, TSPAN9, IL34, MYPN, DAB2, ASNS, PLEKHG2, SERINC2, DOK7, MPST, MT-ND6, SERPINF1, KREMEN2, EIF4EBP1, CDC20, NUCKS1,
SORBS2, GALNT18, P3H2, HR, SMARCA1, COL1A2, IARS1, WDR41, TPM1, MSTN, PARVA, CAVIN2, MFGE8, AKR1C3, BCAS1, KRT80, COL1A1, PDZD4, NRP2, GABRA5, NEB, SCN5A, MYBPC3, PDCD4, CHPF,
NR2F2, CRABP2, LAMB2, SLC44A2, CNOT12, AKNA, SLC6A9, MT-CYB, TAGLN, SH3BGR, TNNT1, TXNIP, MACROH2A2, NFIB, TRAPPC1, NPY, TRIB3, NKAIN4, CTNND1, PTPRS, HAPLN3, IL16, OBSL1, SCRN2, PTPN13,
CACNA1C, CASP1, RAPSN, FIBP, SGSM2, LRRN1, TAF15, TACC3, PLXNB1, SERPINH1, LGR5, BDNF, PPL, THY1, GP1BB, MORC4, NUAK1, CNN2, MT-ND2, LMOD3, ARHGEF17, DAPK1, DCLK1, SLC25A27, DMBT1,
HDAC11, MCAM, SULF2, AKR1C2, PGAP4, ADAMTS1, DNM1, RYR1, MAMDC2, ITPK1, ZNF423, RPS4X, PPFIA4, EEF1A1P5, NNT, HEYL, ALDH1B1, DES, PPDPF, CAV3, GASK1B, SEL1L3, KRT81, FABP3, COL3A1,
SLC1A4, DEPP1, ELN, MYBPH, UBA7, TNFSF18, KCNB1, USP11, PSAT1, NHERF2, MXRA7, DIPK1A, TOP2A, MYOM1, ALDH1L2, FKBP9, FOXO1, LUM, VCAM1, CDH15, PTK7, ERFE, IDH1, ITGA11, TP53I11,
PCK2, PGGHG, HMCN2, EMP1, LTBP3, CHRNA1, MGMT, THBS4, CAND2, IQGAP3, RAB15, PPIC, CLDN5, ARVCF, FAM178B, CCNI, CELF2, ANXA3, MAGED2, RDH5, FADS2, DYSF, CRYBG1, CREB3L1, CTSD,
COPZ2, PALMD, GGCX, ERBB2, TENM2, NOD1, PDE5A, EPB41L2, LDB3, SHMT2, AJUBA, TXLNB, CARS1, VSIR, SUN2, PDXDC2P, FOXM1, CHRNG, CAVIN4, MIDEAS, SLC25A23, KIF20B, AKAP6, OAZ2, SLIT3,
HEATR5A, GPER1, COL18A1, LCN2, PIGK, BTBD2, IVD, TLE2, CPXM2, SNTB1, CRTAP, LIMS2, TMEM25, PDLIM3, NXN, SMC4, MSMO1, COL12A1, TNS2, SULT1A2, HYI, NOTCH3, CTNNAL1, TADA3, SREBF2,
RPS6KA2, HERPUD1, LRP5, ADD3, LITAF, SULT1A4, SLC16A2, ACTG2, SFRP4, AKR1C1, MAN2B2, PLA2G7, SGCA, TTC3, CCNA2, SLC47A2, GXYLT2, TSPAN33, TPX2, MTHFD2, DDOST, SELENOW, NMRK2, MAGED1, FYN,
SLC44A1, PFKL, TUBA4A, MFAP4, VGLL2, MYF5, CCDC102A, RGMA, NDNF, TMEM123, PKDCC, FRAS1, ITGBL1, MYOD1, PDLIM2, CPA4, NGFR, RPL13A, RASSF4, MYH3, SYNPO2, TCF4, TMEM109, KLF2, EMP2,
ANAPC11, CCDC3, MBOAT1, UNC45B, PLAGL1, TMEM98, NUPR1, TNFRSF11B, EPRS1, GNAS, PCBP4, OLFM1, LDB2, MYLK, CHRND, SLC47A1, PCSK9, ANKRD1, ITGA6, SLC2A1, RNASEH2B, NFATC4, HES6, RPSA, EIF2D,
ASB2, POGLUT3, KIF18B, CHAC1, ZNF703, DHDDS, CCNB1, NPNT, P3H3, PYCR1, CD200, KLHL5, LHPP, IGFBP2, VPS51, LHX8, SYTL2, OGT, MKI67, AARS1, MYO1D, SCRG1, CDKN1C, MAN1C1, CAP2,
DMPK, CDKN2C, CNN3, CLEC11A, ALPK3, AIG1, COL14A1, RAB34, IFITM10, TNNT2, FITM1, TRAPPC6A, PLEKHG5, STAC3, UTRN, CRISPLD2, SMARCD3, LAMA5, MT-ND5, MT-CO1, TCEA1, MAP3K6, SERPINA3, GALNT16, IGSF8,
SLC4A3, RPL3, RCAN1, KIF20A, MICAL1, CACNB3, MT-ND4, NTN4, SMO, STC2, MYMK, ACTN3, RCN3, TBCD, SFRP2, NUF2, LBH, ALDH3A1, TGFB2, MARCKS, GADD45A, NARS1, CCNB2, WFDC1, SDC2,
CYB5R1, IRX3, GPT2, RPSA2, SORBS3, GLB1, TRIM55, PADI2, AFAP1, SEMA3B, PACSIN1, TRAM1, MYBL2, TNFRSF21, FLOT2, MAF1, SPARC, AHDC1, ACTC1, LNPK, PRSS35, SYNPO2L, ADAMTSL4, L1CAM, NET1,
ARL4D, GAS6, AGRN, TMEM45A, SESN3, TNC, CRIP2, IFFO1, SLC25A1, COBL, SLC44A3, ATP2A1, AKR1C4, LAPTM4A, ACTN2, GJA1, PID1, LTBP4, BGN, HJURP, NCAM1, TRIM72, RAD21, EPDR1, MYL6B,
HMG20B, FUOM, TP53, ABLIM3, KCTD15, CSAD, JDP2, BCAM, ITGB6, EPHB3, LRRC17, SRPK3, APP, TBC1D2B, LRP3, MNDA, XPOT, PLEKHA6, ERI3, CSRP3, JUND, SPATA20, VWA1, CD24, LANCL1,
SMYD1, GPX8, SMPX, FHL3, CDKN1B, VWA5A, SSH3, HSPB6, MEST, COL8A2, DAP, DHCR24, TUFT1, HJV, EEF1G, HAX1, KCNQ4, ARHGEF2, SLC1A5, CXXC5, CYB5R3, PODNL1, TMPO, SMAD1, ALDH4A1,
CENPE, MAN1B1, MT-ND1, LZTS1, FIBIN, MYOG, DEPDC1, PRR11, SKP2, FBLN7, CYFIP2, AQP3, LRRC1, TPM2, ADAMTS7, DPYSL2, MKX, CEBPD, NISCH, SHD, SLC25A34, ITGA7, ARHGAP4, EEF2, AMT,
FNDC1, PRUNE2, MBTPS1, CDK1, NUCB1, PHGDH, GADD45G, RNF144B, VASH2, KIAA1755, NDST1, MAN2C1, ENO3, CIT, PGM1, COL5A2, ESYT1, PEBP1, AOX1, PLXND1, PDXDC1, TNNI2, ADAMTS12, CDH11, MRC2,
CYP39A1, TSPAN18, FGFR4, SLCO3A1, CALCOCO1, RPS11, NOG, SDK2, SORT1, FKBP8, ACTA2, PKN3, ADGRG2, ARHGAP6, NES, NT5DC2, RPS2, OGN, PGM5, LURAP1L, COLEC12, FRMPD1, BMP1, SPATS2L, COXFA4L2,
ABHD4, PLOD1, CDH13, EPS8, TNNI1, PDGFB, TMEM254, MYO18B, EGR1, VASH1, PRKCH, FHL1, ADORA1, NXPH4, IRX5, SULF1, FILIP1, AURKA, KIF11, NPR3, ARHGEF10, RPS14

Gene list: PMC9851512-pone.0280649.s002.xlsx-TT MA 10 -10 AT 0 05 UP 794-GeneSymbol
Study: PMC9851512
